Organism: Homo sapiens
Source: miEAA, GO Annotations indirect mature

microRNAs (75):
hsa-miR-8068 hsa-miR-3916 hsa-miR-3118 hsa-miR-514b-5p hsa-miR-193b-3p hsa-miR-8066 hsa-miR-224-5p hsa-miR-7157-5p hsa-miR-144-3p hsa-miR-3164 hsa-miR-192-5p hsa-miR-5582-5p hsa-miR-4762-5p hsa-miR-362-3p hsa-miR-1252-5p hsa-miR-1277-5p hsa-miR-223-5p hsa-miR-765 hsa-miR-4999-3p hsa-miR-33a-3p hsa-miR-3185 hsa-miR-500b-3p hsa-miR-3681-3p hsa-miR-3941 hsa-miR-6867-5p
hsa-miR-766-5p hsa-miR-6859-5p hsa-miR-8485 hsa-miR-1295b-3p hsa-miR-7154-3p hsa-miR-4423-3p hsa-miR-619-5p hsa-miR-4310 hsa-miR-134-5p hsa-miR-4476 hsa-miR-5089-5p hsa-miR-329-3p hsa-miR-4709-3p hsa-miR-6891-5p hsa-miR-511-3p hsa-miR-4464 hsa-miR-603 hsa-miR-5011-5p hsa-miR-4717-3p hsa-miR-6077 hsa-miR-548e-5p hsa-miR-329-5p hsa-miR-6876-5p hsa-miR-6835-3p hsa-miR-190a-3p
hsa-miR-216a-3p hsa-miR-597-5p hsa-miR-3928-3p hsa-miR-128-3p hsa-miR-3149 hsa-miR-4311 hsa-miR-6506-5p hsa-miR-5003-3p hsa-miR-216b-5p hsa-miR-6894-5p hsa-miR-7847-3p hsa-miR-592 hsa-miR-513c-5p hsa-miR-3622a-5p hsa-miR-4533 hsa-miR-4748 hsa-miR-3125 hsa-miR-5197-3p hsa-miR-3664-5p hsa-miR-215-5p hsa-miR-3173-3p hsa-miR-3617-3p hsa-miR-410-3p hsa-miR-4501 hsa-miR-6820-3p

microRNA set: 8-hydroxy-2'-deoxyguanosine DNA binding (GO:1905773)
